Organism: Drosophila melanogaster
Source: Gene Ontology annotations
Aspect: molecular function
Evidence codes: IDA direct assay; IEA electronic annotation

Genes annotated directly (3):
- spict (spichthyin): enables, IEA
- MME1 (Mitochondrial Magnesium Exporter 1): enables, IDA (part of magnesium ion export from mitochondrion; occurs in mitochondrial inner membrane) PMID:26462626
- uex (unextended): enables, IDA (part of export across plasma membrane; occurs in plasma membrane) PMID:33242000

Further genes annotated to more specific terms (1):
l(2)k05819

GO term: magnesium ion transmembrane transporter activity
Enables the transfer of magnesium (Mg) ions from one side of a membrane to the other.
Identifier: GO:0015095
Parent terms: is a metal ion transmembrane transporter activity
Child terms with annotated genes: P-type magnesium transporter activity (1)
